# cell-cell junction assembly

Organism: Homo sapiens
Source: Harmonizome dataset GO Biological Process Annotations 2025
Set type: biological process
Association: gene-biological process associations from curated gene annotations
Measurement: association by literature curation

The aggregation, arrangement and bonding together of a set of components to form a junction between cells. (Gene Ontology, GO_0007043)

Genes (68):
- ACTG1 (actin gamma 1)
- AMOT (angiomotin)
- CD9 (CD9 molecule)
- CDH10 (cadherin 10)
- CDH11 (cadherin 11)
- CDH12 (cadherin 12)
- CDH13 (cadherin 13)
- CDH15 (cadherin 15)
- CDH17 (cadherin 17)
- CDH18 (cadherin 18)
- CDH19 (cadherin 19)
- CDH2 (cadherin 2)
- CDH20 (cadherin 20)
- CDH22 (cadherin 22)
- CDH24 (cadherin 24)
- CDH26 (cadherin 26)
- CDH4 (cadherin 4)
- CDH5 (cadherin 5)
- CDH6 (cadherin 6)
- CDH8 (cadherin 8)
- CDH9 (cadherin 9)
- CDHR3 (cadherin related family member 3)
- CLDN11 (claudin 11)
- CLDN12 (claudin 12)
- CLDN5 (claudin 5)
- CNTNAP1 (contactin associated protein 1)
- CTNNA1 (catenin alpha 1)
- CTNNB1 (catenin beta 1)
- DSG1 (desmoglein 1)
- DSG3 (desmoglein 3)
- EPB41L3 (erythrocyte membrane protein band 4.1 like 3)
- FBF1 (Fas binding factor 1)
- FLCN (folliculin)
- FSCN1 (fascin actin-bundling protein 1)
- FZR1 (fizzy and cell division cycle 20 related 1)
- GJA1 (gap junction protein alpha 1)
- GJA4 (gap junction protein alpha 4)
- GJA5 (gap junction protein alpha 5)
- GJB1 (gap junction protein beta 1)
- GJB2 (gap junction protein beta 2)
- GJB6 (gap junction protein beta 6)
- GJD3 (gap junction protein delta 3)
- JAM3 (junctional adhesion molecule 3)
- JUP (junction plakoglobin)
- LIM2 (lens intrinsic membrane protein 2)
- LNX1 (ligand of numb-protein X 1)
- PARD6B (par-6 family cell polarity regulator beta)
- PATJ (PATJ crumbs cell polarity complex component)
- PIP5K1C (phosphatidylinositol-4-phosphate 5-kinase type 1 gamma)
- PKN2 (protein kinase N2)
- PKP1 (plakophilin 1)
- PKP2 (plakophilin 2)
- PKP3 (plakophilin 3)
- PKP4 (plakophilin 4)
- POTEF (POTE ankyrin domain family member F)
- PRKCA (protein kinase C alpha)
- RAMP2 (receptor activity modifying protein 2)
- RHOA (ras homolog family member A)
- RHOC (ras homolog family member C)
- SMAD7 (SMAD family member 7)
- TBCD (tubulin folding cofactor D)
- TJP1 (tight junction protein 1)
- TLN1 (talin 1)
- TLN2 (talin 2)
- TRPV4 (transient receptor potential cation channel subfamily V member 4)
- VCL (vinculin)
- WDR1 (WD repeat domain 1)
- ZNF703 (zinc finger protein 703)

Link: http://amigo.geneontology.org/amigo/term/GO:0007043
